# protein targeting to vacuole

Organism: Homo sapiens
Source: Gene Ontology annotations
Aspect: biological process
Evidence codes: IBA biological aspect of ancestor; IEA electronic annotation

The process of directing proteins towards the vacuole, usually using signals contained within the protein.

Genes annotated directly: involved in, IBA (7):
- AP3D1 (adaptor related protein complex 3 subunit delta 1)
- VPS37D (VPS37D subunit of ESCRT-I)
- PIK3R4 (phosphoinositide-3-kinase regulatory subunit 4)
- MON2 (MON2 regulator of endosome-to-Golgi trafficking)
- VPS37C (VPS37C subunit of ESCRT-I)
- VPS37B (VPS37B subunit of ESCRT-I)
- VPS37A (VPS37A subunit of ESCRT-I)

Genes annotated directly: involved in, IEA (5):
VPS54, VPS8, MON1B, MON1A, VPS41

Further genes annotated to more specific terms (31):
- AP3M1 (adaptor related protein complex 3 subunit mu 1)
- AP4M1 (adaptor related protein complex 4 subunit mu 1)
- ATG14 (autophagy related 14)
- BECN1 (beclin 1)
- CLU (clusterin)
- GCC2 (GRIP and coiled-coil domain containing 2)
- GGA3 (golgi associated, gamma adaptin ear containing, ARF binding protein 3)
- GNPTAB (N-acetylglucosamine-1-phosphate transferase subunits alpha and beta)
- GNPTG (N-acetylglucosamine-1-phosphate transferase subunit gamma)
- HGS (hepatocyte growth factor-regulated tyrosine kinase substrate)
- HSPA8 (heat shock protein family A (Hsp70) member 8)
- IGF2R (insulin like growth factor 2 receptor)
- IRGM (immunity related GTPase M)
- LAMP2 (lysosome associated membrane protein 2)
- LAPTM5 (lysosomal protein transmembrane 5)
- M6PR (mannose-6-phosphate receptor, cation dependent)
- NAGPA (N-acetylglucosamine-1-phosphodiester alpha-N-acetylglucosaminidase)
- NBR1 (NBR1 autophagy cargo receptor)
- NCOA4 (nuclear receptor coactivator 4)
- NEDD4 (NEDD4 E3 ubiquitin protein ligase)
- PIK3C3 (phosphatidylinositol 3-kinase catalytic subunit type 3)
- RAB7A (RAB7A, member RAS oncogene family)
- SCARB2 (scavenger receptor class B member 2)
- SMURF1 (SMAD specific E3 ubiquitin protein ligase 1)
- SNX16 (sorting nexin 16)
- SORL1 (sortilin related receptor 1)
- SQSTM1 (sequestosome 1)
- VPS4A (vacuolar protein sorting 4 homolog A)
- VPS53 (VPS53 subunit of GARP complex)
- WASH3P (WASP family homolog 3, pseudogene)
- ZFYVE16 (zinc finger FYVE-type containing 16)

Identifier: GO:0006623
Synonyms: protein vacuolar targeting; protein-vacuolar targeting; protein-vacuole targeting; vacuolar protein sorting
Parent terms: is a protein targeting; is a intracellular protein transport; is a vacuolar transport; is a protein localization to vacuole; is a establishment of protein localization to vacuole
Child terms with annotated genes: protein targeting to lysosome (29); protein targeting to vacuole involved in autophagy (7)
